GO term: defense response to bacterium
Species: Macaca mulatta
Database: Gene Ontology annotations
Description: Reactions triggered in response to the presence of a bacterium that act to protect the cell or organism.
Identifier: GO:0042742
Synonyms: defence response to bacteria; defence response to bacterium; defense response to bacteria
Parent terms: is a defense response; is a response to bacterium
Child terms with annotated genes: antibacterial humoral response (62); defense response to Gram-negative bacterium (67); defense response to Gram-positive bacterium (80); neutrophil-mediated killing of bacterium (7); antibacterial innate immune response (12)
Aspect: biological process
Evidence codes: IBA biological aspect of ancestor; IEA electronic annotation; ISS sequence or structural similarity; TAS traceable author statement

Genes annotated directly (5):
- DEFB118 (defensin beta 118): involved in, TAS PMID:10588992; IEA
- GNLY (granulysin): involved in, IEA; IBA
- MPEG1 (macrophage expressed 1): involved in, IEA; IBA
- NLRC4 (NLR family CARD domain containing 4): involved in, IEA; IBA
- SPINLW1 (epididymal peptidase inhibitor): involved in, IEA; ISS

Genes annotated directly: involved in, IEA (66):
A0A5F7ZLK6 LYG2 STAB2 XIAP CEBPB SHC1 SLC11A1 A0A1D5QG97 DEFB135 LEAP2 TAB2 DEFB121 FPR2 ANKRD17 DEFB108B DEFB122 TAB3 DEFB123 DEFB134 ELANE LOC106999672 LYZ RNF31 OAS3 SYK
NAGK COLEC12 TLR4 RAB14 ZNFX1 CXCL13 DEFB132 SLC30A1 DEFB116 LOC693706 PRKCD RAB1A RIPK2 OAS2 MAP3K7 LOC100423381 CASP4 MAVS RNF213 LOC698176 STAB1 MYD88 IKBKG LOC114680397 LPO
OAS1 RBCK1 ANXA3 CAMP PYCARD DHX15 DEFB128 SLC9A9 LCN2 SHARPIN NR1H4 DEFB136 TREM2 F7EN98 FCER2 LYZL6

Genes annotated directly: involved in, IBA (13):
A0A5F8A603 CHGA DEFB4 EPX GSDMC GSDMD LOC114675435 LOC114676064 LOC114680396 LOC694235 MPO NAIP SPN

Genes annotated directly: involved in, IBA; IEA (10):
DEFB114, DEFB130B, GSDMA, ISG15, LACRT, LOC693962, LOC707363, NOD1, NOD2, NOS2

Further genes annotated to more specific terms (120):
- A0A1D5QQV7
- A0A5F7ZAL9
- A0A5F7ZH18
- A0A5F7ZNN1
- A0A5F8AD54
- A0A5F8ADS5
- ADAM17 (ADAM metallopeptidase domain 17)
- ADGRB1 (adhesion G protein-coupled receptor B1)
- ANG (angiogenin)
- AZU1 (azurocidin 1)
- BPI (bactericidal permeability increasing protein)
- BPIFA1 (BPI fold containing family A member 1)
- BPIFC (BPI fold containing family C)
- CST11 (cystatin 11)
- CTSG (cathepsin G)
- DAO (D-amino acid oxidase)
- DEFA1 (defensin alpha 1)
- DEFA4 (defensin, alpha 4, corticostatin)
- DEFA6 (defensin alpha 6)
- DEFB1 (defensin beta 1)
- DEFB119 (defensin beta 119)
- DEFB127 (defensin beta 127)
- DROSHA (drosha ribonuclease III)
- F2 (coagulation factor II, thrombin)
- F7HL06
- FAU (FAU ubiquitin like and ribosomal protein S30 fusion)
- FGB (fibrinogen beta chain)
- FGR (FGR proto-oncogene, Src family tyrosine kinase)
- H2BC10 (H2B clustered histone 10)
- H2BC11 (H2B clustered histone 11)
- H2BC12 (H2B clustered histone 12)
- H2BC14 (H2B clustered histone 14)
- H2BC15 (H2B clustered histone 15)
- H2BC17 (H2B clustered histone 17)
- H2BC18 (H2B clustered histone 18)
- H2BC26 (H2B clustered histone 26)
- H2BC5 (H2B clustered histone 5)
- H2BC9 (H2B clustered histone 9)
- H9H2V9
- H9H4Y2
- HAMP (hepcidin antimicrobial peptide)
- HAVCR2 (hepatitis A virus cellular receptor 2)
- HMGB2 (high mobility group box 2)
- IL12A (interleukin 12A)
- IL12B (interleukin 12B)
- IL17A (interleukin 17A)
- IL17F (interleukin 17F)
- IL18 (interleukin 18)
- IL1B (interleukin 1 beta)
- IL23A (interleukin 23 subunit alpha)
- IL33 (interleukin 33)
- IL7R (interleukin 7 receptor)
- JCHAIN (joining chain of multimeric IgA and IgM)
- KLK5 (kallikrein related peptidase 5)
- LALBA (lactalbumin alpha)
- LBP (lipopolysaccharide binding protein)
- LOC100425237 (eosinophil cationic protein)
- LOC107000809 (large ribosomal subunit protein eL39)
- LOC114675439 (defensin beta 4A-like)
- LOC114679273
- LOC574310 (alpha-defensin 3 precursor)
- LOC703578
- LOC714001 (histone H2B type 1-K)
- LTF (lactotransferrin)
- LYG1 (lysozyme g1)
- LYPD8 (LY6/PLAUR domain containing 8)
- MAMU-E (major histocompatibility complex, class I, E)
- MR1 (major histocompatibility complex, class I-related)
- NFKB1 (nuclear factor kappa B subunit 1)
- NLRP6 (NLR family pyrin domain containing 6)
- NXPE3 (neurexophilin and PC-esterase domain family member 3)
- OPTN (optineurin)
- P60031
- P60032
- P82319
- P82320
- PCYOX1L (prenylcysteine oxidase 1 like)
- PGLYRP1 (peptidoglycan recognition protein 1)
- PGLYRP2 (peptidoglycan recognition protein 2)
- PGLYRP3 (peptidoglycan recognition protein 3)
- PGLYRP4 (peptidoglycan recognition protein 4)
- PI3 (peptidase inhibitor 3)
- PLA2G1B (phospholipase A2 group IB)
- PLA2G2A (phospholipase A2 group IIA)
- PLA2G6 (phospholipase A2 group VI)
- PPP1R11 (protein phosphatase 1 regulatory inhibitor subunit 11)
- PRKD1 (protein kinase D1)
- RARRES2 (retinoic acid receptor responder 2)
- RASGRP4 (RAS guanyl releasing protein 4)
- RNASE1 (ribonuclease A family member 1, pancreatic)
- RNASE10 (ribonuclease A family member 10 (inactive))
- RNASE3 (ribonuclease, RNase A family, 3)
- RNASE4 (ribonuclease A family member 4)
- RNASE6 (ribonuclease A family member 6)
- RNASE7 (ribonuclease A family member 7)
- RNASE9 (ribonuclease A family member 9 (inactive))
- RTD1A (demidefensin 2)
- RTD1B (demidefensin 1)
- RTD1C (demidefensin 3)
- SERPINE1 (serpin family E member 1)
- SLC15A2 (solute carrier family 15 member 2)
- SLPI (secretory leukocyte peptidase inhibitor)
- SSC5D (scavenger receptor cysteine rich family member with 5 domains)
- STING1 (stimulator of interferon response cGAMP interactor 1)
- TF (transferrin)
- TFEB (transcription factor EB)
- TLR2 (toll like receptor 2)
- TLR6 (toll like receptor 6)
- TLR9 (toll like receptor 9)
- TNFRSF14 (TNF receptor superfamily member 14)
- TREM1 (triggering receptor expressed on myeloid cells 1)
- UMOD (uromodulin)
- WFDC10A (WAP four-disulfide core domain 10A)
- WFDC10B (WAP four-disulfide core domain 10B)
- WFDC11 (WAP four-disulfide core domain 11)
- WFDC12 (WAP four-disulfide core domain 12)
- WFDC13 (WAP four-disulfide core domain 13)
- WFDC2 (WAP four-disulfide core domain 2)
- WFDC5 (WAP four-disulfide core domain 5)
- WFDC9 (WAP four-disulfide core domain 9)
